Organism: Homo sapiens
Source: Biocyc, Enrichment Map gene sets

Genes (1):
ADH5

Pathway: protein S-nitrosylation and denitrosylation
Identifier: PWY-7798
